Organism: Mus musculus
Source: miEAA, GO Annotations indirect mature

microRNAs (28):
- mmu-miR-669m-3p
- mmu-miR-3089-5p
- mmu-miR-665-3p
- mmu-miR-1896
- mmu-miR-301b-3p
- mmu-miR-467f
- mmu-miR-1195
- mmu-miR-466d-3p
- mmu-miR-26a-5p
- mmu-miR-466n-3p
- mmu-miR-669f-3p
- mmu-miR-297b-3p
- mmu-miR-1199-5p
- mmu-miR-298-5p
- mmu-miR-3074-1-3p
- mmu-miR-5135
- mmu-miR-466e-3p
- mmu-miR-466a-3p
- mmu-miR-590-3p
- mmu-miR-30e-5p
- mmu-miR-467g
- mmu-miR-190a-5p
- mmu-miR-17-5p
- mmu-miR-2136
- mmu-miR-320-3p
- mmu-miR-15a-5p
- mmu-miR-709
- mmu-miR-362-5p

microRNA set: N6-methyladenosine-containing RNA binding (GO:1990247)
